Organism: Homo sapiens
Source: PanelApp Australia gene panels (green: diagnostic grade; amber: borderline; red: low evidence)

Genes on the panel (26):
- GNAS (GNAS complex locus): green, (monoallelic; Affected tissue: kidney, bone, brain; pseudopseudohypoparathyroidism) PMID:15331575 PMID:10980525
- PADI6 (peptidyl arginine deiminase 6): green, (biallelic; Preimplantation embryonic lethality 2 OMIM:617234; preimplantation embryonic lethality 2 MONDO:0014978) PMID:27545678 PMID:33221824
- MEG3 (maternally expressed 3): green, (monoallelic; Kagami-Ogata syndrome, MIM#	608149) PMID:33010492 PMID:33746039
- KCNQ1OT1 (KCNQ1 opposite strand/antisense transcript 1): amber, (monoallelic; Beckwith-Wiedemann syndrome OMIM:130650; Russell-Silver Syndrome) PMID:22205991 PMID:15372379
- IGF2 (insulin like growth factor 2): green, (monoallelic; Affected tissue: all; Phenotypes resulting from gene over expression: Beckwith-Wiedemann Syndrome (proven effects of dosage alteration rather than gene muation)) PMID:26154720 PMID:31544945
- UBE3A (ubiquitin protein ligase E3A): green, (monoallelic; Affected tissue: brain; Phenotype resulting from under expression: Angelman Syndrome) PMID:12545427 PMID:8988172
- L3MBTL1 (L3MBTL histone methyl-lysine binding protein 1): red, (monoallelic; Affected tissue: myeloid lineages; Phenotype resulting from under expression: lymphoid malignancy) PMID:23543057 PMID:15123827
- STX16 (syntaxin 16): green, (monoallelic; Pseudohypoparathyroidism type 1b MIM no: 603233) PMID:15579741
- ZAR1 (zygote arrest 1): red, (biallelic; Multi locus imprinting disturbance in offspring) PMID:29574422 PMID:31598710
- ZFP57 (ZFP57 zinc finger protein): green, (biallelic; IUGR; Diabetes mellitus, transient neonatal 1 OMIM:601410) PMID:25848000 PMID:18622393
- NLRP5 (NLR family pyrin domain containing 5): green, (both monoallelic and biallelic; Phenotype resulting from under expression: Biparental complete hydatidiform mole, Beckwith-Wiedemann Syndrome, Multi-locus imprinting disorder; Affected tissue:) PMID:26323243 PMID:31201414
- NLRP2 (NLR family pyrin domain containing 2): green, (both monoallelic and biallelic (but biallelic mutations cause a more severe disease form); Beckwith-Wiedemann syndrome due to imprinting defect of 11p15 MONDO:0016475; Early embryonic arrest) PMID:26323243 PMID:29574422
- UHRF1 (ubiquitin like with PHD and ring finger domains 1): amber, (biallelic; Multi locus imprinting disturbance in offspring; Imprinting disorder) PMID:29574422 PMID:28976982
- ZNF445 (zinc finger protein 445): red, (biallelic; Temple syndrome; Multi locus imprinting disturbance (MLID)) PMID:30602440
- KCNK9 (potassium two pore domain channel subfamily K member 9): green, (monoallelic; Phenotype resulting from under expression: mental retardation, hypotonia, dysmprophism; Affected tissue: brain) PMID:24667089 PMID:18678320
- MKRN3 (makorin ring finger protein 3): green, (monoallelic; Phenotype resulting from under expression: Precocious Puberty Syndrome; Affected tissue: HPA axis) PMID:23738509 PMID:30794780
- OOEP (oocyte expressed protein): red, (biallelic; Multi locus imprinting disturbance in offspring) PMID:29574422
- KCNQ1 (potassium voltage-gated channel subfamily Q member 1): amber, (monoallelic; Beckwith-Wiedemann Syndrome) PMID:30635621 PMID:32393365
- GNAS-AS1 (GNAS antisense RNA 1): red, (monoallelic; Pseudohypoparathyroidism type 1b MIM no: 603233) PMID:15592469
- NLRP7 (NLR family pyrin domain containing 7): green, (both monoallelic and biallelic; Affected tissue: all (incompatible with life); hydatidiform mole, recurrent, 1 MONDO:0009273) PMID:28916717 PMID:31201414
- H19 (H19 imprinted maternally expressed transcript): red, (monoallelic; Phenotypes resulting from gene over expression: Silver-Russell Syndrome (proven effects of dosage alteration rather than gene muation); Affected tissue: all) PMID:15743916
- CDKN1C (cyclin dependent kinase inhibitor 1C): green, (monoallelic; Affected tissue: all; Phenotype resulting from under expression: Beckwith-Wiedemann Syndrome) PMID:10424811 PMID:8841187
- MAGEL2 (MAGE family member L2): green, (monoallelic; Schaaf-Yang syndrome, MIM# 615547; Chitayat-Hall Syndrome) PMID:24076603 PMID:31397880
- TLE6 (TLE family member 6, subcortical maternal complex member): amber, (biallelic; Pre-implantation embryonic lethality  MIM#616814) PMID:26537248 PMID:25542835
- KHDC3L (KH domain containing 3 like, subcortical maternal complex member): green, (biallelic; Hydatiform mole recurrent 2 MIM#614293) PMID:23232697 PMID:31847873
- SGCE (sarcoglycan epsilon): green, (monoallelic; Affected tissue: brain; Phenotype resulting from under expression: upper body myoclonus, dystonia) PMID:16227522 PMID:20301587

Panel: Imprinting disorders
This panel includes: -- genes that are subject to imprinting, and where SNVs/CNVs cause disease; and -- genes associated with the regulation or modification of the imprinting process.
